Disease: congenital myasthenic syndrome 12
Species: Mus musculus
Database: Rat Genome Database disease ontology annotations
Description: A congenital myasthenic syndrome characterized by autosomal recessive inheritance of onset of proximal muscle weakness in the first decade that generally responds well to acetylcholinesterase inhibitor treatment that has material basis in homozygous or compound heterozygous mutation in the GFPT1 gene on chromosome 2p13.
Identifier: DOID:0110660
Synonyms: CMS12; CMSTA1; congenital myasthenia 12 with tubular aggregates; Myasthenic Syndrome, Congenital, with Tubular Aggregates 1
Parent terms: is a autosomal recessive disease; is a congenital myasthenic syndrome
Evidence codes: IAGP association of genotype and phenotype; ISO sequence orthology

Genes annotated directly (1):
- Gfpt1 (glutamine fructose-6-phosphate transaminase 1): IAGP from MouseDO; ISO from OMIM; ISO from ClinVar PMID:16199547
